Gene set: Disseminated Malignant Neoplasm
Species: Homo sapiens
Database: Enrichr library DisGeNET
Set type: genes associated with a disease
Resource: https://www.disgenet.org

Genes (194):
GLB1, MMP13, HPSE, TNC, CD82, ACTR1B, GSTP1, PGK1, ATM, FLT1, PEBP1, PAEP, CXCL12, TNFSF11, ARL4C, IL24, PLRG1, ARHGEF1, DDR2, MIR22, RUNX1, CD79A, ADAMTS13, CD274, ADAM10,
NRG1, MIR182, S100A4, FOXO1, BSG, PAX3, CERS2, LGALS3, PTGS2, MAP2K4, LOX, KCNMA1, CDC42, PMEL, LGALS3BP, KLK4, SERPINB2, MYO18A, CYB5R3, TNFSF10, MIR139, ABCA1, MUC4, TP53, PODXL,
MT-CO2, LGALS9, AR, CXCL8, S100A6, NRP2, TCL1A, SMAD4, NTRK1, RUNX2, ALPK1, FOXO3, MUM1, ESAM, CBX8, S100A2, TWIST1, CXCL14, PLAU, CAV1, SMAD3, IL6, TTN, KRT6A, SRSF6,
EZH2, VEGFA, HAGLR, PNISR, BTG2, LEF1, SELE, MAP3K7, MCAT, GRHL2, MTSS1, NME1, PKP3, TGM2, CCR5, SMYD3, CTSB, MMP2, SEMA3E, MTMR3, GSK3B, RHBDF1, MIR150, TM4SF5, DPP4,
TNS1, FBLN1, ERBB2, PLG, PCSK1, PTHLH, KLF6, PPP2R1A, CDH5, CSF2, CMA1, MIR144, PIKFYVE, XAF1, CDC25B, HGF, SNAI1, OPRPN, SCGB2A2, JAK3, STAT3, GPNMB, PTPRC, SMAD2, MMP9,
CHI3L1, CCL5, KISS1, MCTS1, CDKN2A, RAB5A, NCK2, IL1RAPL1, CXCL13, SPP1, TRPV2, AXL, CEACAM5, ADAM9, MYC, BCL2, MIR214, MAP3K5, ZEB1, SLC16A1, SLC16A4, MYO5A, NDUFB9, PTEN, PPP1R3A,
ARHGAP24, TLR3, ADRM1, TP73, PDCD1, ESR1, RAG2, PTP4A1, CD53, IL2, HSP90AA1, MIR34A, RGS22, CD44, CYP2C19, KRT8, KRT20, MTDH, APC, EGFR, BTG1, ARHGDIB, LIAT1, TIMM8A, DKK1,
PAK1, SLC16A3, HLA-A, TNF, CBX1, VIM, MLXIPL, SLC5A5, CSF3, NR2C2, BMI1, PGF, LDHB, LINC01194, DGKZ, BATF2, MIR122, SOSTDC1, SETD2
